collagen metabolic process
Bos taurus, Gene Ontology annotations

The chemical reactions and pathways involving collagen, any of a group of fibrous proteins of very high tensile strength that form the main component of connective tissue in animals. Collagen is highly enriched in glycine (some regions are 33% glycine) and proline, occurring predominantly as 3-hydroxyproline (about 20%).

Identifier: GO:0032963
Synonyms: collagen metabolism
Parent terms: is a metabolic process
Child terms with annotated genes: collagen catabolic process (23); collagen biosynthetic process (11)
Aspect: biological process
Evidence codes: IBA biological aspect of ancestor; IEA electronic annotation

Genes annotated directly (1):
- P3H3 (prolyl 3-hydroxylase 3): involved in, IEA; IBA

Genes annotated directly: involved in, IEA (4):
TNXB, HIF1A, P3H2, P3H1

Further genes annotated to more specific terms (34):
MMP23 Q29463 CTSS PLOD3 MMP7 ADAMTS3 MMP25 MMP24 COL5A1 TRAPPC8 MMP9 MMP16 P3H4 TRAM2 MMP3 MMP13 CTSK MMP2 MMP17 MMP14 LOC112441463 MRC2 MMP15 MMP12 COL1A1
RCN3 MMP27 MMP1 MMP8 CTSV PLOD1 TMEM131 ADAMTS2 MMP20
